Organism: Danio rerio
Source: Gene Ontology annotations
Aspect: biological process
Evidence codes: IGI genetic interaction; IMP mutant phenotype

Genes annotated directly (12):
- cacna2d4a (calcium voltage-gated channel auxiliary subunit alpha2delta 4a): acts upstream of or within, IGI with ZFIN:ZDB-GENO-200723-7 PMID:31834350
- cacna2d4b (calcium voltage-gated channel auxiliary subunit alpha2delta 4b): acts upstream of or within, IGI with ZFIN:ZDB-GENO-200723-7 PMID:31834350
- chd7 (chromodomain helicase DNA binding protein 7): acts upstream of or within, IMP PMID:36343670
- eys (EGF-like photoreceptor maintenance factor): acts upstream of or within, IMP PMID:28378834
- med24 (mediator complex subunit 24): acts upstream of or within, IMP PMID:16582438
- med27 (mediator complex subunit 27): acts upstream of or within, IMP PMID:16582438
- synj1 (synaptojanin 1): acts upstream of or within, IMP PMID:15470129; IMP PMID:19827152
- tbx2b (T-box transcription factor 2b): acts upstream of or within, IMP PMID:15755805
- toporsa (topoisomerase I binding, arginine/serine-rich a): involved in, IMP PMID:21159800
- ttll11 (tubulin tyrosine ligase-like family, member 11): acts upstream of or within, IMP PMID:34040021
- ush1c (Usher syndrome 1C): acts upstream of or within, IMP PMID:21757509
- ush2a (Usher syndrome 2A (autosomal recessive, mild)): acts upstream of or within, IMP PMID:31998945

GO term: retinal cone cell development
Development of a cone cell, one of the sensory cells in the eye that reacts to the presence of light. Cone cells contain the photopigment iodopsin or cyanopsin and are responsible for photopic (daylight) vision.
Identifier: GO:0046549
Parent terms: is a eye photoreceptor cell development; part of retinal cone cell differentiation
